# histone serotonyltransferase activity

Organism: Sus scrofa
Source: Gene Ontology annotations
Aspect: molecular function
Evidence codes: IEA electronic annotation

Catalysis of the reaction: L-glutaminyl-[histone] + serotonin = 5-serotonyl-L-glutamyl-[histone] + NH4+.

Genes annotated directly (1):
- TGM2 (transglutaminase 2): enables, IEA

Identifier: GO:0120295
Parent terms: is a peptide serotonyltransferase activity; is a histone modifying activity
